microRNA set: negative regulation of low-density lipoprotein particle clearance
Species: Homo sapiens
Database: miEAA, miRPathDB GO Biological process mature

microRNAs (5):
hsa-miR-663a, hsa-miR-1233-5p, hsa-miR-889-3p, hsa-miR-221-3p, hsa-miR-1180-3p
